# GO0000002 mitochondrial genome maintenance

Organism: Mus musculus
Source: miEAA, miRWalk GO mature

microRNAs (9):
mmu-miR-362-5p, mmu-miR-9-5p, mmu-miR-340-5p, mmu-miR-30e-5p, mmu-miR-223-3p, mmu-miR-17-5p, mmu-miR-1a-3p, mmu-miR-451a, mmu-miR-425-5p
